Gene list: Hypothalamic hamartomas
Species: Homo sapiens
Database: Enrichr library Rare Diseases AutoRIF Gene Lists
Set type: genes associated with a disease
Resource: https://amp.pharm.mssm.edu/geneshot/

Genes (43):
CAV1, IHH, CD68, GAN, MARS1, SMO, TNFAIP6, SHH, KISS1R, RHO, CREBBP, MKI67, SOX2, GNRHR, KISS1, MTR, SLC12A2, AIDA, INSM1, VIP, REN, GSS, INS, NSF, MAPT,
SLA, BDNF, CRH, GK, SRI, PRKACA, TMEM216, GLI2, GLI3, SAG, BCR, HP, TPM3, MEF2A, POMC, GFAP, C3, CPLANE1
